# determination of left/right symmetry

Organism: Homo sapiens
Source: Gene Ontology annotations
Aspect: biological process
Evidence codes: IBA biological aspect of ancestor; IEA electronic annotation; IMP mutant phenotype; ISS sequence or structural similarity; NAS non-traceable author statement; TAS traceable author statement

The establishment of an organism's body plan or part of an organism with respect to the left and right halves. The pattern can either be symmetric, such that the halves are mirror images, or asymmetric where the pattern deviates from this symmetry.

Genes annotated directly (15):
- KIF3B (kinesin family member 3B): involved in, TAS PMID:9865700
- FOXJ1 (forkhead box J1): involved in, IMP PMID:31630787
- DNAI2 (dynein axonemal intermediate chain 2): acts upstream of or within, IMP PMID:18950741
- NPHP3 (nephrocystin 3): involved in, IMP PMID:18371931; IBA; IEA
- ZIC3 (Zic family zinc finger 3): involved in, IMP PMID:9354794
- DNAI1 (dynein axonemal intermediate chain 1): acts upstream of or within, IMP PMID:11231901; IMP PMID:17515466; IMP PMID:22499950 | involved in, IEA
- ODAD2 (outer dynein arm docking complex subunit 2): acts upstream of or within, IMP PMID:23849778 | involved in, IEA
- DNAAF4 (dynein axonemal assembly factor 4): involved in, IMP PMID:23872636; IBA; IEA
- DNAH11 (dynein axonemal heavy chain 11): acts upstream of or within, IMP PMID:12142464; IMP PMID:18022865; IMP PMID:22184204; IMP PMID:22499950
- CFAP53 (cilia and flagella associated protein 53): acts upstream of or within, ISS | involved in, IMP PMID:26531781
- CFC1 (cryptic, EGF-CFC family member 1): involved in, NAS PMID:11062482; IBA
- DAW1 (dynein assembly factor with WD repeats 1): involved in, IBA; IEA
- ODAD3 (outer dynein arm docking complex subunit 3): acts upstream of or within, IMP PMID:25192045
- MMP21 (matrix metallopeptidase 21): involved in, IMP PMID:26429889; IMP PMID:26437028; IEA
- DNAH5 (dynein axonemal heavy chain 5): acts upstream of or within, IMP PMID:11788826; IMP PMID:17515466; IMP PMID:22499950

Genes annotated directly: involved in, ISS; IEA (4):
- CITED2 (Cbp/p300 interacting transactivator with ED-rich tail 2)
- CNOT3 (CCR4-NOT transcription complex subunit 3)
- PIERCE2 (piercer of microtubule wall 2)
- PKD2 (polycystin 2, transient receptor potential cation channel)

Genes annotated directly: involved in, ISS (13):
- TBX1 (T-box transcription factor 1)
- MKKS (MKKS centrosomal shuttling protein)
- PITX2 (paired like homeodomain 2)
- DAND5 (DAN domain BMP antagonist family member 5)
- PIERCE1 (piercer of microtubule wall 1)
- BICC1 (BicC family RNA binding protein 1)
- STIL (STIL centriolar assembly protein)
- DLL1 (delta like canonical Notch ligand 1)
- NOTCH1 (notch receptor 1)
- BBS7 (Bardet-Biedl syndrome 7)
- GALNT11 (polypeptide N-acetylgalactosaminyltransferase 11)
- ARL6 (ARF like GTPase 6)
- LEFTY1 (left-right determination factor 1)

Genes annotated directly: involved in, IBA (6):
- CRIPTO (cripto, EGF-CFC family member)
- CFC1B (cryptic, EGF-CFC family member 1B)
- CRIPTO3 (cripto, EGF-CFC family member 3)
- NEK8 (NIMA related kinase 8)
- DNAAF19 (dynein axonemal assembly factor 19)
- DNAAF1 (dynein axonemal assembly factor 1)

Further genes annotated to more specific terms (47):
- MEF2C (myocyte enhancer factor 2C)
- TGFBR2 (transforming growth factor beta receptor 2)
- CFAP52 (cilia and flagella associated protein 52)
- VANGL2 (VANGL planar cell polarity protein 2)
- DVL1 (dishevelled segment polarity protein 1)
- TBX2 (T-box transcription factor 2)
- OFD1 (OFD1 centriole and centriolar satellite protein)
- NDRG4 (NDRG family member 4)
- SMO (smoothened, frizzled class receptor)
- NKX2-5 (NK2 homeobox 5)
- NODAL (nodal growth differentiation factor)
- DVL2 (dishevelled segment polarity protein 2)
- DNAAF11 (dynein axonemal assembly factor 11)
- CFAP45 (cilia and flagella associated protein 45)
- APLNR (apelin receptor)
- SOX17 (SRY-box transcription factor 17)
- CCDC39 (coiled-coil domain 39 molecular ruler complex subunit)
- SOX18 (SRY-box transcription factor 18)
- NCLN (nicalin)
- ENG (endoglin)
- SHH (sonic hedgehog signaling molecule)
- SMAD2 (SMAD family member 2)
- SETDB2 (SET domain bifurcated histone lysine methyltransferase 2)
- IHH (Indian hedgehog signaling molecule)
- ASB2 (ankyrin repeat and SOCS box containing 2)
- FOXH1 (forkhead box H1)
- BBS5 (Bardet-Biedl syndrome 5)
- NOMO3 (NODAL modulator 3)
- MICAL2 (microtubule associated monooxygenase, calponin and LIM domain containing 2)
- HAND1 (heart and neural crest derivatives expressed 1)
- PKD1L1 (polycystin 1 like 1, transient receptor potential channel interacting)
- FOLR1 (folate receptor alpha)
- CIROZ (ciliated left-right organizer protein containing ZP-N domains)
- CER1 (cerberus 1, DAN family BMP antagonist)
- ENKUR (enkurin, TRPC channel interacting protein)
- TBX20 (T-box transcription factor 20)
- RFX3 (regulatory factor X3)
- MESP1 (mesoderm posterior bHLH transcription factor 1)
- NOTCH2 (notch receptor 2)
- SRF (serum response factor)
- FOXN4 (forkhead box N4)
- BBS4 (Bardet-Biedl syndrome 4)
- CCDC40 (coiled-coil domain 40 molecular ruler complex subunit)
- MEGF8 (multiple EGF like domains 8)
- GATA4 (GATA binding protein 4)
- CIROP (ciliated left-right organizer metallopeptidase)
- ODAD4 (outer dynein arm docking complex subunit 4)

Identifier: GO:0007368
Synonyms: determination of left/right asymmetry
Parent terms: is a determination of bilateral symmetry; part of left/right pattern formation
Child terms with annotated genes: detection of nodal flow (2); determination of left/right asymmetry in lateral mesoderm (9); determination of pancreatic left/right asymmetry (5); determination of left/right asymmetry in nervous system (1); epithelial cilium movement involved in determination of left/right asymmetry (10); determination of heart left/right asymmetry (45); establishment of left/right asymmetry (6); determination of digestive tract left/right asymmetry (7); determination of liver left/right asymmetry (6)
